Columnar stem cell, Intestinal crypt
Mus musculus, CellMarker 2.0

Papers: Acquisition of NOTCH dependence is a hallmark of human intestinal stem cell maturation. Stem cell reports 2022 (PMID 35395175)
Tissue: Intestinal crypt
Condition: normal

Marker genes (1):
- Olfm4 (olfactomedin 4): experiment (PMID 35395175)
